Disease: developmental and epileptic encephalopathy, 88
Species: Homo sapiens
Database: GenCC gene-disease validity submissions
Identifier: MONDO:0030072

Genes (1):
- MDH1 (malate dehydrogenase 1): limited (autosomal recessive, Ambry Genetics); limited (unknown, Labcorp Genetics (formerly Invitae)) PMID:28191890 PMID:31538237; moderate (autosomal recessive, PanelApp Australia) PMID:31538237
